Organism: Homo sapiens
Source: Enrichr library Rummagene signatures
Set type: gene sets mined from supplementary tables of open-access papers
Resource: https://rummagene.com/

Labelled up (795):
AARD, ABCA1, ABCA13, ABCC5, ABCF3, ABO, ACKR3, ACTRT3, ACVR1B, ACVR2B, ADAM32, ADAMTS14, ADAMTS15, ADCY9, ADD2, ADGRG2, ADGRL2, ADHFE1, ADNP, AGBL4, AIG1, AKAP8L, ALK, ALKBH3, ALPL,
AMPD2, ANKRD33, ANKRD34B, ANKRD45, ANKRD6, ANKRD7, ANO2, ANO5, AOC1, AP3B2, ARHGAP23, ARHGAP36, ARHGEF17, ARHGEF4, ARID5B, ARL10, ARL14EPL, ARMC8, ARMCX1, ARMCX2, ARMCX4, ARSG, ASAP3, ASS1, ASTN1,
ASXL1, ATAD3A, ATAD3B, ATAD3C, ATF6B, ATF7IP, ATF7IP2, ATL2, ATP1B2, ATP2B3, ATR, BBS10, BCAM, BCL6, BCORL1, BEND7, BEX1, BEX2, BEX4, BHMT2, BLCAP, BMF, BMP7, BNC1, BRD8,
BTBD17, BTC, C1QTNF3, CA3, CACHD1, CACNA1A, CACNA2D3, CACNG4, CACNG6, CACNG8, CACUL1, CAPN5, CATSPERT, CBFA2T2, CCBE1, CCDC158, CCDC181, CCDC50, CCNL1, CCNY, CD22, CD47, CDC42EP3, CDH22, CDH6,
CDK5RAP1, CDKAL1, CDKL2, CDKN1C, CDKN2A, CDKN2B, CEACAM19, CELF4, CEP164, CEP68, CFAP20DC, CFAP54, CFAP91, CFB, CFI, CHCHD5, CHD4, CHD7, CHL1, CHODL, CHRNB4, CHST15, CLCN4, CLCNKA, CLCNKB,
CLDN16, CLDN6, CLDN9, CLIP4, CMTR1, CNKSR2, CNTFR, COA5, COL11A2, COL25A1, COL9A1, COL9A2, COLEC10, COLQ, CPNE1, CPVL, CPXM2, CRABP2, CRB2, CRTAC1, CTCFL, CTDSP2, CTSF, CUZD1, CYBRD1,
CYP26C1, CYP2R1, CYTL1, DCAF12L1, DCAF12L2, DCAF4, DCAF4L1, DCAF4L2, DCAF8, DDX25, DDX27, DEFB124, DEGS1, DEUP1, DGAT2, DHX57, DLG1, DLGAP3, DMGDH, DNAH17, DNAH2, DNAJB11, DNAJC18, DNMT3A, DOK5,
DPY19L4, DRC11, DRD2, DROSHA, DSTYK, DTNA, DYDC2, DYRK1B, DYRK2, DZIP1, E2F5, EDA, EFHC2, EFNA1, EFNB2, EHHADH, EIF1B, EIF5A2, ELMO2, EMID1, EML1, ENPP2, EPC2, EPHA4, EPHB2,
EPM2AIP1, ERAS, ERP27, ESYT3, ETNK2, EXO5, EXT1, EYA4, FAM110B, FAM171A1, FAM20A, FAM24A, FAM24B, FAM3B, FAM43B, FAM50B, FAM90A1, FAM90A10, FAM90A12, FAM90A13, FAM90A14, FAM90A15, FAM90A16, FAM90A17, FAM90A18,
FAM90A19, FAM90A20, FAM90A22, FAM90A23, FAM90A24, FAM90A26, FAM90A27P, FAM90A2P, FAM90A5, FAM90A7, FAM90A8, FAM90A9, FAXDC2, FBXL2, FCER1A, FER1L5, FEZ2, FGD5, FGF12, FJX1, FNBP1, FOXN1, FOXO4, FOXO6, FOXP4,
FRMPD1, FSTL4, FUZ, FXR1, FXYD7, GABRA3, GABRE, GABRG3, GABRQ, GAL3ST3, GALC, GALNT13, GAS7, GCK, GDF11, GFOD1, GGT7, GLP1R, GON4L, GPR143, GPR156, GPR158, GPR173, GPR26, GPRC5B,
GPRIN2, GRIK5, GSTM2, GTF3C2, GTF3C3, HCAR1, HCN4, HDX, HEATR4, HENMT1, HGSNAT, HIF3A, HIVEP2, HMGCLL1, HOXB2, HOXB3, HOXB4, HOXB7, HOXB8, HPDL, HRNR, HS6ST1, HSPA1A, HSPBAP1, HTR2C,
HUNK, HYDIN, ICE1, IFITM1, IFITM3, IFT122, IFT172, IFT52, IFT57, IGDCC3, IGF1R, IGFBP2, IGFBPL1, IGSF1, IGSF3, IKBKB, IL36R, ING4, INPP4A, INTS3, IQSEC3, IRF2BPL, IRS2, JAK1, JMY,
KALRN, KANSL3, KAT6B, KATNAL2, KAZN, KBTBD12, KCND1, KCNJ12, KCNJ18, KCNK9, KCNMB3, KCNS1, KCNT1, KCNT2, KHDC4, KIAA2012, KIF1B, KIF6, KLC4, KLF12, KLHDC8B, KLHL24, KLHL5, KLK6, KLK7,
KLK8, KSR1, L3MBTL1, LAMC3, LANCL2, LDAH, LDHC, LDOC1, LGALS3BP, LIFR, LIX1, LNP1, LOXL4, LPAR3, LRCH2, LRCH3, LRRC34, LRRC4C, LRRC9, LRRIQ1, LRRN1, LRRN2, LSG1, LY6K, LYPD6B,
MAB21L4, MACC1, MAG, MAGEA10, MAGEA11, MAGEA3, MAGEA4, MAGEA6, MAGEA8, MAGEA9, MAGEA9B, MAGED2, MAGEH1, MAGI2, MAP3K12, MAP3K13, MAP3K8, MAP4K3, MAPK10, MB21D2, MBD4, MBOAT2, MCOLN3, MECOM, MECP2,
MEIG1, MEIS1, MEST, METRNL, MFAP2, MFN1, MFSD6L, MGAT3, MKRN3, MLF1, MLH1, MOBP, MPV17L, MRE11, MROH7, MS4A15, MSANTD4, MUC20, MUC4, MX1, MX2, MYCL, MYCLP1, MYLK4, MYNN,
MYOD1, MYOZ1, MYT1, NANOS1, NAPB, NCKAP5L, NDRG2, NDST3, NDUFAF7, NECTIN4, NEFH, NELFCD, NELL1, NEO1, NFATC4, NFE2, NGB, NHLRC1, NINL, NIPBL, NLGN1, NMT2, NOL4L, NOVA1, NPR1,
NPR2, NPTX2, NPY, NR1D2, NR2F6, NRAP, NRBP2, NRG2, NRXN3, NSMCE2, NSUN7, NTF3, NUAK2, NUPR2, OAF, OGT, OR56A3, OSBPL2, OSER1, OTOG, OXGR1, PABPC1L, PAIP2B, PALD1, PALM3,
PANK2, PAPLN, PARD3B, PBX2, PCDH10, PCDHB1, PCED1A, PCK1, PCMTD2, PCSK1N, PCYT1A, PDE6B, PDZD2, PFKM, PGS1, PHACTR1, PIK3CA, PLAG1, PLAGL2, PLD3, PLTP, PNMA1, PNMA3, PNMA8B, POGLUT1,
POGZ, POU2F3, PPARGC1A, PPP1R14C, PPP1R21, PPP2R3A, PPP4R4, PRAF2, PREX1, PRICKLE2, PRIMA1, PRKCE, PRKCI, PRMT8, PRNP, PROKR2, PRRT4, PRSS1, PRSS12, PRSS2, PRSS21, PRSS3, PRSS3P2, PTBP2, PTGS1,
PTP4A3, PTPN2, PTPN5, PTPRM, PTPRT, PTPRU, PTX3, R3HDM2, RAB40A, RAB40AL, RAB40B, RAB5B, RAE1, RAI2, RALGAPB, RASL11B, RASSF10, RB1CC1, RBM38, RBM39, RBM6, RBMS1, RBP1, RECQL5, RELN,
RERE, RGN, RGS22, RGS6, RGS9, RHOQ, RIN2, RIOX1, RMP64, RNF114, RNF146, RNF150, RNF182, RNF19A, RNF212, RNF32, RNF44, RNLS, RPRD1B, RPS6KA6, RRAGA, RRAGB, RSPO4, RTF2, RTL5,
RTP4, RUFY3, RYK, RYR1, SALL4, SAMD12, SAYSD1, SCN11A, SCN3B, SCN5A, SCN8A, SCNN1G, SCRN1, SDK1, SDK2, SDR16C5, SDR42E1, SEC14L4, SEMA4C, SEMA6D, SENP2, SENP5, SERP2, SETDB1, SFRP5,
SHROOM4, SIRT5, SKIC3, SKIL, SLC12A5, SLC13A5, SLC19A3, SLC20A2, SLC22A15, SLC22A16, SLC22A17, SLC23A2, SLC25A12, SLC25A27, SLC30A6, SLC35F5, SLC35H1, SLC45A4, SLC6A11, SLC6A15, SLC7A10, SLC7A4, SLC7A8, SLC8A1, SLCO3A1,
SLCO6A1, SLFN11, SLFN13, SLITRK4, SMC1B, SMIM5, SNED1, SNX12, SOS1, SOX12, SOX30, SPACA6, SPAG16, SPAG17, SPAG6, SPATA2, SPON1, SRCIN1, SRSF6, SSBP3, SSC4D, SST, SSTR1, STK38, STON1,
STON1-GTF2A1L, STOX2, STX16, STXBP1, SULT1C3, SULT1C4, SULT4A1, SUMF1, SUPT7L, SUSD3, SUSD4, SVOPL, SYNGAP1, SYNGR1, SYT11, SYT13, SYT14, SYT17, TAF1B, TANC2, TARBP1, TBL1XR1, TCEA2, TCEAL5, TCP10L,
TDRP, TEAD2, TEAD3, TENM4, TESMIN, TGFBR3, TGIF2, THADA, THBS3, THRB, THSD4, TIAM1, TM9SF4, TMCC2, TMCO1, TMEFF2, TMEM108, TMEM132C, TMEM150A, TMEM163, TMEM41A, TMEM63C, TMEM67, TMTC1, TNFSF10,
TNK2, TOGARAM1, TPST1, TRAM1L1, TRIM17, TRIM58, TRIT1, TRO, TRPC1, TRPM5, TSPAN6, TSPAN7, TTC14, TTC17, TUBB2B, TUNAR, TYW2, UBE2E2, UBXN7, UCHL1, UNC79, URI1, USP4, USP44, USP51,
UVRAG, VASN, VGLL1, VIRMA, VPS8, VWA1, VWA5B1, VXN, WASHC2A, WASHC2C, WDR17, WDR27, WDR35, WDR37, WDR45, WDR48, WDTC1, WIPI2, WNK3, WNT10A, WNT11, WNT6, WNT7A, XKR7, YEATS2,
YIPF4, YPEL5, YY1AP1, ZBTB46, ZDHHC13, ZDHHC14, ZDHHC19, ZFP3, ZFP92, ZFPM2, ZFTA, ZKSCAN7, ZMIZ1, ZNF117, ZNF248, ZNF251, ZNF274, ZNF334, ZNF354C, ZNF471, ZNF486, ZNF490, ZNF503, ZNF506, ZNF507,
ZNF512, ZNF595, ZNF608, ZNF623, ZNF667, ZNF679, ZNF708, ZNF716, ZNF718, ZNF722, ZNF726, ZNF728, ZNF732, ZNF735, ZNF852, ZNF880, ZNF90, ZSWIM4, ZXDC, ZYG11A

Gene set: PMC8894509-12672 2022 466 MOESM2 ESM.xlsx-Other Up-Regulated genes-Unnamed 0
Study: PMC8894509
